GO term: retrograde cargo receptor complex, Golgi to ER
Species: Homo sapiens
Database: Gene Ontology annotations
Description: Cargo receptor complex that recognizes, binds and returns endoplasmic reticulum (ER) resident proteins that have trafficked to Golgi compartments. Targets proteins lacking the HDEL motif recognised by COPI-coated vesicles.
Identifier: GO:0061852
Synonyms: retrograde cargo receptor complex, Golgi to endoplasmic reticulum; retrograde receptor complex, Golgi to endoplasmic reticulum; retrograde receptor complex, Golgi to ER
Parent terms: is a cargo receptor complex
Aspect: cellular component
Evidence codes: IPI physical interaction

Genes annotated directly (2):
- ERGIC3 (ERGIC and golgi 3): part of, IPI PMID:31142615
- ERGIC2 (ERGIC and golgi 2): part of, IPI PMID:31142615
